InterPro Predicted Protein Domain Annotations
Organism: Homo sapiens
Source: Harmonizome
Protein domains predicted for gene products based on sequence similarity to known domain signatures

## Visinin-like protein 1
Genes: VSNL1

## E3 ubiquitin-protein ligase RNF8
Genes: RNF8

## Asparagine synthase, glutamine-hydrolyzing
Genes: ASNS

## GAD-like domain
Genes: DARS2

## Involucrin repeat
Genes: IVL

## Transcription factor, GA-binding, alpha subunit
Genes: GABPA

## tRNAHis guanylyltransferase catalytic domain
Genes: THG1L

## Beta-hexosaminidase
Genes: HEXA, HEXB

## Ribosomal protein S10
Genes: RPS20

## Gamma-secretase-activating protein, C-terminal domain
Genes: GSAP

## tRNA-guanine(15) transglycosylase-like
Genes: QTRT1, QTRT2

## FLYWCH-type zinc finger-containing protein, N-terminal
Genes: FLYWCH1, FLYWCH2

## Ribosomal RNA methyltransferase Spb1, domain of unknown function DUF3381
Genes: FTSJ3

## FAD-binding, type 2, subdomain 1
Genes: AGPS, AOX1, D2HGDH, LDHD, XDH

## Cysteinyl-tRNA synthetase/mycothiol ligase
Genes: CARS1, CARS2

## Porin domain
Genes: TOMM40, TOMM40L, VDAC1, VDAC2, VDAC3

## Zinc finger, NF-X1-type
Genes: NFX1, NFXL1

## tRNA-splicing ligase RtcB homologue, eukaryotic
Genes: RTCB

## Inositol 1,4,5-trisphosphate receptor-interacting protein family
Genes: ITPRIP, ITPRIPL1, ITPRIPL2

## Domain of unknown function DUF4657
Genes: C8orf58

## HAUS augmin-like complex subunit 3
Genes: HAUS3

## Gamma-aminobutyric-acid A receptor, gamma 1 subunit
Genes: GABRG1

## Dual oxidase 2
Genes: DUOX2

## NEUZ domain
Genes: NEURL1, NEURL1B, NEURL2, NEURL3, NEURL4

## Catalase active site
Genes: CAT

## tRNA pseudouridine synthase B family
Genes: DKC1

## G2 and S phase-expressed protein 1
Genes: GTSE1

## Protein kinase C, delta
Genes: PRKCD

## Serine/arginine repetitive matrix protein, C-terminal
Genes: SRRM4

## Neurogenic locus Notch 1
Genes: NOTCH1

